Gene set: LYL1
Species: Homo sapiens
Database: Enrichr library Transcription Factor PPIs
Set type: proteins that physically interact with the named protein or belong to its complex

Genes (10):
LMO1, LMO2, MAPK1, MAPK3, NFKB1, NFKBIA, TAL1, TCF3, TCF4, TRIM33
